# purine nucleotide metabolic process

Organism: Mus musculus
Source: Gene Ontology annotations
Aspect: biological process
Further genes annotated only to more specific terms: 382
Evidence codes: IBA biological aspect of ancestor; IDA direct assay; IEA electronic annotation; ISO sequence orthology; ISS sequence or structural similarity

The chemical reactions and pathways involving a purine nucleotide, a compound consisting of nucleoside (a purine base linked to a deoxyribose or ribose sugar) esterified with a phosphate group at either the 3' or 5'-hydroxyl group of the sugar.

Genes annotated directly (4):
- Acacb (acetyl-Coenzyme A carboxylase beta): involved in, ISO; IEA
- Adss1 (adenylosuccinate synthase 1): acts upstream of or within, IDA PMID:12482871; IDA PMID:1939273
- Fhit (fragile histidine triad gene): involved in, ISS; IBA; ISO
- Guk1 (guanylate kinase 1): involved in, IDA PMID:8663313; IEA; ISO

Genes annotated directly: involved in, IEA (4):
Gmpr, Gmpr2, Nmnat1, Prps1l1

Identifier: GO:0006163
Synonyms: purine nucleotide metabolism
Parent terms: is a nucleotide metabolic process; is a purine-containing compound metabolic process
Child terms with annotated genes: purine nucleotide biosynthetic process (183); purine nucleotide catabolic process (108); NADP+ metabolic process (37); purine ribonucleotide metabolic process (306); purine deoxyribonucleotide metabolic process (23); NAD+ metabolic process (48); cyclic purine nucleotide metabolic process (58)
